# Ectrodactyly

Organism: Homo sapiens
Source: DisGeNET, all sources
Class: Congenital Abnormality

Score 0.3 or more (7):
- DLX5 (distal-less homeobox 5)
- DLX6 (distal-less homeobox 6)
- TP63 (tumor protein p63)
- SEM1 (SEM1 26S proteasome subunit)
- WNT10B (Wnt family member 10B)
- BTRC (beta-transducin repeat containing E3 ubiquitin protein ligase)
- EPS15L1 (epidermal growth factor receptor pathway substrate 15 like 1)

Score 0.1 to 0.3 (10):
MAP3K20 BHLHA9 CDH3 FGFR1 RPE65 UVRAG WNT7A PLAA CKAP4 MBTPS2

Score below 0.1, mostly text-mined (19):
EEC1 SHFM3 FGFR2 GLI2 IGF2 INHBB JAG2 ANOS1 MID1 RANGAP1 SHFM2 TP53 UGT8 SNX3 USP14 INSIG2 QTRT1 SHFM5 RRDX

UMLS: C0265554
